# positive regulation of translational initiation in response to starvation

Organism: Mus musculus
Source: Gene Ontology annotations
Aspect: biological process
Evidence codes: IDA direct assay; IMP mutant phenotype

Any process that activates or increases the frequency, rate or extent of translation initiation, as a result of deprivation of nourishment.

Genes annotated directly (1):
- Eif2ak4 (eukaryotic translation initiation factor 2 alpha kinase 4): involved in, IDA PMID:10655230; IMP PMID:16121183

Identifier: GO:0071264
Synonyms: positive regulation of translational initiation in response to nutrient starvation; up regulation of translation initiation in response to starvation; up-regulation of translation initiation in response to starvation; upregulation of translation initiation in response to starvation
Parent terms: is a positive regulation of translation in response to stress; is a positive regulation of translational initiation in response to stress; is a regulation of translational initiation in response to starvation
